Organism: Danio rerio
Source: Alliance of Genome Resources disease annotations
Evidence codes: IEA electronic annotation

Associated genes (1):
- pfn1 (profilin 1): implicated via orthology, IEA based on PFN1 (Hsa)

Disease: Paget disease of bone 7
A Paget disease of bone that is characterized by persistent and long-lasting active bone resorption, resulting in severe skeletal deformities and high levels of serum alkaline phosphatase and bone turnover markers and that has material basis in heterozygous mutation in the PFN1 gene on chromosome 17p13.
Identifier: DOID:0051099
Synonyms: Paget's disease of bone 7; PAGET DISEASE OF BONE 7, EARLY-ONSET
Parent terms: is a Paget disease of bone
